PMC7553275-ppat.1008851.s008.xlsx-UP Ehec Genes overlap-Unique To Jejunum
Homo sapiens, Enrichr library Rummagene signatures

Study: PMC7553275
Set type: gene sets mined from supplementary tables of open-access papers
Resource: https://rummagene.com/

Labelled up (325):
ADAM9, ADNP2, AFTPH, AHCTF1, AHR, AK3, ANP32E, ARAP2, ARFIP1, ARHGAP42, ARID4A, ARIH1, ARL8B, ATG14, ATXN7, AZIN1, B3GAT2, BACH1, BAG4, BBLN, BNIP1, BRAF, BTG3, CAB39, CACUL1,
CAMSAP2, CARD19, CARS1, CCDC174, CCDC85A, CD40, CD55, CDC37L1, CDC42EP2, CDK17, CDK2, CEBPB, CELF1, CHIC2, CLDN1, CLIC4, COQ10B, CPEB3, CRABP2, CREBRF, CRLF3, CTSS, CYRIB, DCAF15, DCTN6,
DENND6A, DNAJB1, DNAJB9, DPYD, DRAP1, DSTN, DTX2, EAF1, ECT2, EHF, EIF1, EMD, ESCO1, F3, FAM107B, FAM199X, FCHSD2, FGD6, FHIP2A, FOXJ3, FRMD3, GABARAPL1, GABARAPL3, GLCE, GLIPR1,
GLUL, GNAI3, GOLGA5, GOLPH3, GPBP1L1, GRHL3, GRPEL2, H3-3A, H3-5, HECA, HIPK1, HIPK3, HIVEP1, IFNGR1, IFNGR2, IFT57, IL6ST, ITCH, ITGB8, ITSN2, JCAD, KCNK1, KCTD9, KDSR, KIAA1191,
KIF2A, KLF3, KLHL5, KMT2A, KPNA4, KRT16, KRT6A, KRT6B, KRT6C, LCOR, LIMS1, LIPG, LITAF, LMBR1, LPP, LRP6, LRRC42, LRRFIP1, LRRFIP2, LSM12, LTB, MAML2, MAPK9, MAST4, MBD5,
MED14, MED28, MED30, MMD, MOB1A, MPZL3, MRGBP, MSX1, MTHFD2, MTMR10, MTMR2, MYO6, N4BP2L1, NAB1, NAPG, NCEH1, NCOA7, NEDD4, NFATC2, NFKB1, NR1D2, NRAS, NUP58, OXR1, PABIR1,
PAK2, PARL, PCNP, PER3, PGAP1, PHF3, PITPNB, PLEK2, PLLP, POC1B, POU2F1, PPM1B, PPP1R2, PPP1R2B, PPP1R2P1, PPP2CA, PPP2R5E, PPP3CC, PPP3R1, PPP4R2, PRELID2, PRKAA1, PRPS2, PRRG1, PRRX2,
PSIP1, PTGS2, PTP4A2, PXDC1, QPCT, R3HDM4, RAB11A, RAB12, RAB14, RAB1A, RAB21, RAB2B, RAB6A, RAB6C, RAB6D, RAB7A, RAB8B, RALA, RBM15, RBM22, RBM27, RGMB, RHEB, RHPN2, RHPN2P1,
RIMKLB, RMC1, RNF11, RNF111, RNF114, RNF126, RNF128, ROCK2, RORA, RP2, RPS6KA3, RPS6KA5, RPS6KB1, RRAGC, RRAS2, RSF1, SCAMP1, SCARB2, SDE2, SECISBP2L, SGMS1, SGMS2, SH2B3, SINHCAF, SLAIN2,
SLC16A1, SLC25A22, SLC30A7, SLC5A3, SLC6A18, SMAD2, SMG7, SMNDC1, SMOX, SMURF2, SNRK, SNTB1, SNX16, SOCS3, SPAG9, SPG21, SPICE1, SPOPL, SS18, ST13, ST13P4, ST13P5, STAU1, STAU2, STK38L,
STOM, STRN, STRN3, STX11, STYX, SUCO, SUDS3, SUZ12, SWAP70, TAB2, TAX1BP1, TBC1D22B, TBL1XR1, TCEA1, TFAP2A, TGFA, TIMM23, TIMM23B, TM9SF3, TMED7, TMED7-TICAM2, TMEM238L, TMEM39A, TMEM41B, TMF1,
TNFAIP6, TNFRSF10A, TNFRSF10B, TNFRSF10C, TNFRSF10D, TNFRSF11A, TNFRSF21, TNIP1, TOX3, TRIM15, TRIM16, TRIM16L, TRIQK, TRMT11, TSPAN15, TTC39B, TWSG1, UBALD1, UBE2D1, UBE2D3, UBE2H, UBE3A, UBL3, UBQLN1, USP10,
USP14, USP38, VAPA, VEZF1, WAC, WAPL, WDFY1, WDR26, WIPF3, WNT7B, YARS1, YIPF4, YIPF6, YPEL5, YTHDF3, YWHAG, YWHAZ, ZFAND3, ZFAND5, ZFP91, ZHX2, ZMAT3, ZNF143, ZRSR2, ZRSR2P1
